# PACS1

Organism: Homo sapiens
Source: miEAA, NPInter mature

microRNAs (15):
- hsa-miR-1252-5p
- hsa-miR-607
- hsa-miR-148a-3p
- hsa-miR-4314
- hsa-miR-3188
- hsa-miR-3144-3p
- hsa-miR-548x-3p
- hsa-miR-19b-1-5p
- hsa-miR-765
- hsa-miR-324-3p
- hsa-miR-1275
- hsa-miR-185-3p
- hsa-miR-202-3p
- hsa-miR-148b-3p
- hsa-miR-19a-3p
